# PMC7248108-42003 2020 984 MOESM3 ESM.xlsx-Down-regulated P 0 05 FC 2-EnsemblID

Organism: Homo sapiens
Source: Enrichr library Rummagene signatures
Set type: gene sets mined from supplementary tables of open-access papers
Resource: https://rummagene.com/

Labelled down (12):
GBX2 GREM1 ANXA1 SYNDIG1L MECOM CDH6 WLS BHLHE40 ISLR2 ANKRD1 ZEB1 COL3A1

Study: PMC7248108
